Cell type: Sst, Temporal cortex
Species: Homo sapiens
Database: singleCellBase
Subtypes: Sst_Calb1; Sst_Isoc1; Sst_Nos1; Sst_Npy; Sst_Stk32a; Sst_Tac1; Sst_Tac3; Sst_Th
Papers: Identification of epilepsy-associated neuronal subtypes and gene expression underlying epileptogenesis
Tissue: Temporal cortex

Markers, PMID 33028830 (9):
LHX6, HPGD, SEMA6A, CALB1, SST, NOS1, FBN2, FAM89A, GRIK1

Markers, PMID 33028830 (8):
- FAM89A (family with sequence similarity 89 member A)
- GRIK1 (glutamate ionotropic receptor kainate type subunit 1)
- LHX6 (LIM homeobox 6)
- NOS1 (nitric oxide synthase 1)
- SEMA6A (semaphorin 6A)
- SGCD (sarcoglycan delta)
- SST (somatostatin)
- THSD7B (thrombospondin type 1 domain containing 7B)

Markers, PMID 33028830 (9):
CALB1 FAM89A FBN2 GRIK1 GXYLT2 LHX6 NOS1 SEMA6A SST

Markers, PMID 33028830 (8):
- FAM89A (family with sequence similarity 89 member A)
- GRIK1 (glutamate ionotropic receptor kainate type subunit 1)
- LHX6 (LIM homeobox 6)
- NOS1 (nitric oxide synthase 1)
- NPY (neuropeptide Y)
- SEMA6A (semaphorin 6A)
- SST (somatostatin)
- TENT5A (terminal nucleotidyltransferase 5A)

Markers, PMID 33028830 (9):
- SEMA6A (semaphorin 6A)
- NOS1 (nitric oxide synthase 1)
- FAM89A (family with sequence similarity 89 member A)
- STK32A (serine/threonine kinase 32A)
- GXYLT2 (glucoside xylosyltransferase 2)
- SST (somatostatin)
- GRIK1 (glutamate ionotropic receptor kainate type subunit 1)
- LHX6 (LIM homeobox 6)
- RELN (reelin)

Markers, PMID 33028830 (9):
FAM89A, GABRG3, GRIK1, LHX6, NOS1, SEMA6A, SST, TAC1, TAC3

Markers, PMID 33028830 (9):
TAC3, LHX6, SST, NOS1, SEMA6A, FAM89A, GABRG3, RELN, GRIK1

Markers, PMID 33028830 (8):
- GABRG3 (gamma-aminobutyric acid type A receptor subunit gamma3)
- TH (tyrosine hydroxylase)
- FAM89A (family with sequence similarity 89 member A)
- SEMA6A (semaphorin 6A)
- LHX6 (LIM homeobox 6)
- GRIK1 (glutamate ionotropic receptor kainate type subunit 1)
- SST (somatostatin)
- NOS1 (nitric oxide synthase 1)
